Transcription factor: NFE2 (nuclear factor, erythroid 2) (part 2 of 4)
Species: Homo sapiens
Database: UniBind robust binding sites
Method: ChIP-seq peaks with a well-placed motif match, within 1000 bases of a transcription start site; from most of the collection's experiments

Genes with a site, most supported first, continued:
ENSG00000224614, TM4SF19, ENSG00000273331, ENSG00000232065, NRROS, ENSG00000288990, RPL35A, ENSG00000226435, ENSG00000291192, SLC49A3, ENSG00000249673, KIAA0232, TBC1D14, AC097382.3, LOC100129344, LINC00504, CPEB2-DT, SMIM20, RBPJ, TBC1D19, LOC124900179, ENSG00000286212, WDR19, ENSG00000249207, RNU7-11P,
RHOH, ATP10D, ENSG00000286294, SNORA26, DANCR, LOC107986281, MIR4449, LNX1-AS2, RNU6-746P, SRD5A3, ENSG00000288695, TMEM165, RNU6-652P, LOC100419046, LOC100422188, ADAMTS3, CXCL11, RPL36P8, RMP24P1, MAPK10, FAM13A, AC104785.1, EIF4E, H2AZ1, ENSG00000245322,
SGMS2, CYP2U1-AS1, EGF, ENSG00000288685, SEC24D, GTF2IP12, ENSG00000291203, SCOC, IL15, USP38, USP38-DT, ANAPC10, ABCE1, ENSG00000285713, AC092435.3, GATB, TMEM144, MIR3688-1, MIR3688-2, NEK1, ENSG00000198948, AC012055.1, MIR4276, LINC01098, AC020551.1,
TENM3, DCTD, IRF2, AC126768.3, MARCHF6, MARCHF6-DT, RETREG1, AC026785.3, LINC02223, LOC124900199, AC022447.1, RAI14, DNAJC21, MIR580, SKP2, LMBRD2, AC008957.2, PRKAA1, ENSG00000288911, MRPS30, MRPS30-DT, ZSWIM6, SREK1IP1, CWC27, ENSG00000248846,
PIK3R1, ENSG00000248884, SLC30A5, MAP1B, ENSG00000285804, HEXB, POC5, F2RL2, HOMER1, GLRX, CAST, AC020900.1, ENSG00000251513, CHD1, LOC100289230, STARD4, STARD4-AS1, HSD17B4, ENSG00000242814, LINC02240, LYRM7, SLC22A4, TH2LCRR, AFF4, AFF4-DT,
SEC24A, MACROH2A1, LOC107986453, IL9, VTRNA2-1, Vault-3, SIL1, UBE2D2, PSD2-AS1, HARS2, HARS1, VTRNA1-3, ARAP3, ENSG00000289478, RNU6-732P, SYNPO, ANXA6, AC008641.1, SLC36A1, AC010476.2, TTC1, ENSG00000254186, PANK3, ENSG00000290019, ENSG00000288737,
AC110011.1, CREBRF, ENSG00000253428, ENSG00000248996, HNRNPAB, ENSG00000289390, PHYKPL, LINC01011, TUBB2A, LYRM4-AS1, AL359378.1, GCNT2P1, NOL7, ENSG00000261071, ENSG00000287626, ENSG00000219314, LINC02828, H4C2, H4C3, H2BC8, H2AC8, HCG11, AL121944.1, MAS1L, ENSG00000222895,
HCG27, AL662844.4, VWA7, PRRT1, PPT2, PPT2-EGFL8, LOC100507547, ENSG00000285085, RPL32P1, HLA-DPA1, ENSG00000187762, FKBP5, GLO1, ENSG00000237947, TREML2, TOMM6, CNPY3, ENSG00000287825, PEX6, CUL7, SLC22A7, ENSG00000219222, VEGFA, SUPT3H, RPL36P10,
PTP4A1, AL135905.1, LOC128125822, LCAL1, IBTK, CYB5R4, LINC02535, ORC3, RARS2, LOC124901358, PNRC1, PNRC1-DT, CCNC, ENSG00000284999, RPL3P7, SNX3, CCDC162P, KRT18P65, NT5DC1, LOC124901385, ENSG00000225549, LOC124901391, SMLR1, TAAR9, SNORA33,
SNORD100, AL355881.1, ENSG00000290029, LINC03002, BCLAF1, RPL7AP37, IFNGR1, ENSG00000220412, TNFAIP3, ENSG00000237499, LOC124900217, LOC100129844, PHACTR2, RNA5SP222, ENSG00000236591, PCMT1, PLEKHG1, RNU6-896P, LINC02901, ENSG00000274903, TBXT, LNCDAT, LINC01558, BX322234.2, PSMB1,
SUN1, AC073957.1, ZFAND2A, ZFAND2A-DT, EIF3B, ACTB, PHF14, AC073333.1, TSPAN13, RPL21P75, MACC1-OT1, LOC107986777, TAX1BP1, TAX1BP1-AS1, GARS1, AC007349.1, NME8, TRGJP2, TRG-AS1, ENSG00000226212, LOC124901619, UBE2D4, SNHG15, RNU6-1091P, ZNF713,
KCTD7, ENSG00000284461, ENSG00000232546, ENSG00000232756, ELAPOR2, AC000065.2, SAMD9L, VPS50, GNGT1, COL1A2, DYNC1I1, SEM1, LMTK2, ZCWPW1, MEPCE, PPP1R35, PPP1R35-AS1, GNB2, CUX1, SRPK2, NAMPT, NAMPT-AS1, LINC02577, DLD, PNPLA8,
TFEC, ENSG00000279086, CAV2, ENSG00000004866, ING3, ENSG00000289345, ENSG00000289434, HILPDA, HILPDA-AS1, ENSG00000273184, ENSG00000242162, UBE2H, ENSG00000244036, AKR1B10, TMEM140, AC004918.4, ENSG00000242736, TRBV27, ENSG00000288882, ZYX, FAM131B-AS2, KRABD3, ENSG00000217825, VIPR2, DLGAP2-AS1,
AC100810.3, CLN8, CLN8-AS1, KBTBD11-OT1, LOC105379230, AF131216.5, MIR3926-1, MIR3926-2, VPS37A, CNOT7, ASAH1, ENSG00000245281, INTS10, GFRA2, AC105206.1, CHILL1, SLC25A37, KCTD9, SARAF, AC044849.1, LEPROTL1, ENSG00000289334, LOC124902062, AC124067.2, BRF2,
NSD3, AC087623.2, LINC03042, ENSG00000289853, SFRP1, ANK1, ENSG00000289514, IKBKB, IKBKB-DT, RNF170, HOOK3, MIR4469, HGSNAT, RNU6-519P, ENSG00000233858, RP1, NSMAF, ENSG00000254120, PDE7A, ENSG00000272192, ADHFE1, ENSG00000285791, AC009879.4, C8orf44, ENSG00000247570,
STAU2, LY96, RNU6-1300P, AC022778.1, LINC02849, ENSG00000275103, ENSG00000254182, PIP4P2, AC010834.1, RBM12B, RBM12B-DT, RBM12B-AS1, CFAP418-AS1, RPS23P1, AC027373.1, ENSG00000253395, ENSG00000251003, ANGPT1, LOC101927413, RN7SKP155, AC135166.1, FER1L6-AS1, ENSG00000253227, TMEM65, RNF139,
RNF139-DT, NDUFB9, TATDN1, NSMCE2, WASHC5, TRIB1, MIR1207, ENSG00000254275, LOC124902027, SNORA72, MIR7848, LOC101927845, AC100807.2, C8orf17, PTK2, THEM6, LNCOC1, PLEC, MROH1, VPS28, ZNF7, LOC124902108, AL354977.1, JAK2, RANBP6,
AL451137.2, IFT74, PLAA, AL589642.2, NFX1, DNAJB5, DNAJB5-DT, ENSG00000279489, ATOSB, MSMP, GNE, RN7SKP171, LINC01504, TMC1, PSAT1, RMI1, AGTPBP1, ENSG00000288968, ENSG00000204429, GADD45G, ENSG00000285907, LOC101927847, MIR4290, IPPK, RPL21P86,
MIRLET7A1HG, ZNF169, PTCH1, HSD17B3-AS1, TDRD7, AL512590.3, NR4A3, AL390962.1, ENSG00000236005, DNAJC25, DNAJC25-GNG10, LRRC37A5P, POLE3, C9orf43, FBXW2, B3GALT9, PHF19, NR6A1, ARPC5L, RABEPK, ZBTB43, NIBAN2, STXBP1, NUP188, DOLK,
AL353803.4, NTMT1, ENSG00000288956, FUBP3, SETX, GTF3C4, DDX31, RALGDS, SURF6, SNHG7, SNORA17A, SNORA17B, ENSG00000281808, ABCA2, SSNA1, ANAPC2, TUBB4B, PNPLA4, ENSG00000282300, AC092268.2, CASK, RNU6-29P, ACAA2P1, HDAC6, TFE3,
HUWE1, WNK3, AL034397.2, ENSG00000231356, YIPF6, ENSG00000289038, AL158141.1, TEX11, RHOG2P, XIST, PGK1, CHM, SRPX2, TRMT2B, DRP2, GLA, HNRNPH2, ARMCX3, ENSG00000224692, TMEM164, SNORD96B, ALG13, RBMXL3, PLS3, PLS3-AS1,
CHCHD2P1, TEX13C, SMIM10, MAMLD1, SLC6A8, ABCD1, RPL10, AC245140.2, VBP1, SAMD11, NOC2L, ISG15, HES4, SDF4, B3GALT6, ACAP3, PUSL1, CCNL2, MRPL20-AS1, ATAD3B, ATAD3A, SSU72, SSU72-AS1, MIB2, AL691432.2,
CDK11A, ENSG00000227775, GNB1, FAAP20, PEX10, MEGF6, AL365330.1, LRRC47, C1orf174, LINC01134, KCNAB2, HES2, PLEKHG5, DNAJC11, VAMP3, TNFRSF9, SLC45A1, H6PD, LINC02606, SLC25A33, UBE4B, KIF1B, PEX14, SRM, MTOR,
FBXO2, FBXO44, FBXO6, MAD2L2, LINC02766, DHRS3, ENSG00000288927, AC254633.1, AL031293.1, DNAJC16, ENSG00000235084, ENSG00000237301, DDI2, PLEKHM2, SPEN, SPEN-AS1, ENSG00000270620, ZBTB17, FAM131C, ENSG00000285853, PADI6, SLC66A1, AKR7A2, OTUD3, PINK1,
MIR6084, HP1BP3, RPS15AP6, ENSG00000236073, ALPL, RAP1GAP, USP48, LINC00339, LINC01635, ENSG00000289694, ZBTB40, KDM1A, TEX46, GALE, HMGCL, AL590609.3, CNR2, GRHL3, RCAN3, SRRM1, CLIC4, MIR4425, SYF2, AL031432.4, ENSG00000284657,
PAFAH2, ZNF593, C1orf232, UBXN11, CD52, MIR1976, SFN, GPN2, GPATCH3, SLC9A1, WDTC1, ENSG00000224311, TMEM222, GPR3, WASF2, AL445490.1, FAM76A, AL020997.5, RNU6-1245P, RPA2, DNAJC8, ATP5IF1, ENSG00000290123, SESN2, PHACTR4,
TAF12, ENSG00000229388, MECR, AC092265.1, MATN1-AS1, LINC01778, LOC400748, PEF1, ENSG00000235790, AC114488.3, PTP4A2, LOC128031832, IQCC, ENSG00000224066, TSSK3, FAM229A, BSDC1, NHSL3, RNF19B, AK2, ENSG00000233246, MIR552, SMIM12, DLGAP3, ZMYM6,
ZMYM1, ENSG00000271741, ZMYM4, THRAP3, SNORA63C, OSCP1, SNIP1, CDCA8, MANEAL, YRDC, C1orf122, MTF1, ENSG00000230955, RRAGC, RRAGC-DT, AKIRIN1, NDUFS5, BMP8B, LOC101929536, PPT1, ZMPSTE24, ENSG00000259943, SMAP2, ZFP69B, ZFP69B-DT,
AL356379.2, NFYC, ENSG00000272145, RN7SL326P, CTPS1, ENSG00000213987, FOXJ3, ZMYND12, PPCS, YBX1, ENSG00000285728, ELOVL1, ENSG00000288772, MED8, ERI3, KIF2C, SNORD46, EIF2B3, LINC01144, TESK2, ENSG00000288208, MMACHC, CCDC163, AKR1A1, PIK3R3,
LRRC41, UQCRH, NSUN4, ENSG00000225779, TMEM275, EFCAB14-AS1, EFCAB14, LINC02808, RAB3B, KTI12, AL445685.1, ENSG00000285839, COA7, CPT2, CZIB, CZIB-DT, DHCR24, ENSG00000233203, AC096536.2, OMA1, AL035411.3, LINC02777, AC093424.1, HOOK1, NFIA,
TM2D1, USP1, ATG4C, AC099794.1, ITGB3BP, EFCAB7, ENSG00000288804, DNAJC6, ENSG00000290094, DYNLT5, DNAI4, ENSG00000289394, HNRNPCP9, DEPDC1, DEPDC1-AS1, ANKRD13C, ANKRD13C-DT, CTH, ZRANB2, ZRANB2-DT, AL513166.1, ACADM, ENSG00000230863, RABGGTB, SNORD45C,
ENSG00000233099, CTBS, ENSG00000284882, SSX2IP, BCL10, ENSG00000223653, AC092807.3, HS2ST1, PKN2, PKN2-AS1, GTF2B, RBMXL1, LRRC8C, LRRC8C-DT, ENSG00000271949, LRRC8D, ENSG00000272931, ZNF644, RPAP2, GLMN, RN7SL824P, GFI1, DIPK1A, TMED5, CCDC18,
BCAR3, AL049796.1, ABCD3, AC118469.2, SLC44A3-AS1, PALMD, AGL, SLC71A1, ENSG00000288826, RTCA, ENSG00000224616, SLC30A7, AL359258.2, HENMT1, AL160171.1, STXBP3, WDR47, TAF13, TMEM167B, TMEM167B-DT, AL356488.2, SCARNA2, SYPL2, ATXN7L2, GNAI3,
ENSG00000290117, AMPD2, GNAT2, GSTM1, GSTM3, EPS8L3, LOC105378895, CEPT1, DRAM2, DENND2D, TMIGD3, DDX20, LOC101928718, ST7L, CAPZA1, PPM1J, ENSG00000261595, TAFA3, SLC16A1, ENSG00000226419, RSBN1, AL137856.1, PTPN22, HIPK1, HIPK1-AS1,
BCAS2, NRAS, CSDE1, VANGL1, CD58, WARS2, WARS2-AS1, PHGDH, SEC22B, RNVU1-26, ENSG00000290121, PEX11B, GNRHR2, LIX1L-AS1, RBM8A, ENSG00000280778, ENSG00000287978, PRKAB2, ENSG00000180867, AC242426.2, ENSG00000235988, C1orf54, CIART, ENSG00000289041, MRPS21,
PRPF3, ENSG00000203804, ENSG00000289457, ENSA, LOC112268239, RNU6-1309P, ARNT, GABPB2, TIPE2, LYSMD1, ENSG00000163156, PSMD4, RFX5, RFX5-AS1, POGZ, TDRKH, TDRKH-AS1, AL450992.3, S100A10, ENSG00000234262, PGLYRP3, RNU6-160P, S100A6, S100A5, S100A4,
S100A3, LOC101928059, DENND4B, ENSG00000289935, SLC39A1, MIR6737, ENSG00000278694, UBE2Q1, CHRNB2, LOC107985206, ADAR, KCNN3, FLAD1, ZBTB7B, EFNA3, SLC50A1, THBS3-AS1, MIR92B, GBA1LP, GBA1, RUSC1, RUSC1-AS1, DAP3, YY1AP1, SYT11,
PMF1, PMF1-BGLAP, TMEM79, SMG5, GLMP, MIR9-1HG, ENSG00000288835, METTL25B, ISG20L2, HDGF, INSRR, ETV3, AL138900.1, DUSP23, ENSG00000279430, SLAMF9, F11R, PFDN2, NIT1, UFC1, TOMM40L, FCRLA, CCDC190, NUF2, RGS5,
LOC127814295, UCK2, TMCO1, TADA1, CD247, TBX19, LINC00626, CCDC181, AL162399.1, GM2AP2, C1orf105, SUCO, PRDX6, PRDX6-AS1, ZBTB37, GAS5, RNU6-307P, CACYBP, LOC105371622, COP1, ENSG00000236021, CRYZL2P, RALGPS2, ENSG00000273062, ENSG00000289432,
ENSG00000230124, LINC01732, RNASEL, DHX9, ENSG00000287808, ENSG00000289099, RGL1, ARPC5, NIBAN1, SWT1, TRMT1L, PRG4, RGS2, UCHL5, GLRX2, CDC73, NEK7, ENSG00000229989, ENSG00000233410, ENSG00000290125, AC103925.1, TNNT2, CSRP1, CSRP1-AS1, IPO9,
IPO9-AS1, UBE2T, SYT2, KDM5B, KLHL12, ADIPOR1, CYB5R1, ENSG00000231547, TMEM183A, ENSG00000224671, ZC3H11A, ZBED6, SNRPE, ETNK2, ENSG00000226330, PIK3C2B, ELK4, SLC45A3, RHEX, AC244034.2, RASSF5, DYRK3, DYRK3-AS1, MAPKAPK2, ENSG00000271680,
C1orf116, YOD1, CD55, CR1L, CD46P1, LAMB3, RNU5A-8P, KCNH1, ENSG00000234233, RCOR3, LINC00467, ENSG00000287033, ENSG00000238137, SLC30A1, NEK2, NEK2-DT, DTL, INTS7, LINC02608, ATF3, ENSG00000237980, NSL1, TATDN3, CENPF, LYPLAL1,
LYPLAL1-DT, EPRS1, MARK1, LINC02817, AL360013.3, ENSG00000227925, AL513314.1, MIA3, SDE2, ENSG00000289341, COQ8A, CTSBP1, RPS18P3, ARF1, C1orf35, MRPL55, GUK1, OBSCN-AS1, TRIM11, AL139288.1, RNF187, ENSG00000279306, CCSAP, NUP133, ENSG00000223635,
RNA5SP78, COG2, TRIM67, GNPAT, FSAF1, EGLN1, SIPA1L2, MAP3K21, AL161640.1, AL160408.2, IRF2BP2, LINC01132, ENSG00000289377, LNCATV, RBM34, ENSG00000289114, ARID4B, GGPS1, TBCE, LOC124904559, LYST, GPR137B, HEATR1, MTR, MIR4428,
AL359764.2, MAP1LC3C, TUBB8P6, CEP170, AKT3, ZBTB18, ENSG00000289055, AL590483.2, ADSS2, CATSPERE, AL451007.2, C1orf202, SMYD3, RPL7AP82, ENSG00000227953, ENSG00000196242, LOC102724446, OR6R1P, TRIM58, OR2M1P, OR2M5, PGBD2, ZMYND11, WDR37, IDI1,
AL513303.1, AKR1E2, AKR1C1, U8, TUBAL3, TASOR2, GDI2, AL596094.1, ANKRD16, IL2RA, LINC00707, ENSG00000285988, TAF3, PROSER2, UPF2, RN7SL198P, OPTN, CCDC3, ENSG00000289266, MCM10, ENSG00000227175, CDNF, HSPA14, MSANTD7, PPIAP30,
RSU1, LOC105376435, NSUN6, ARL5B, SKIDA1, AL358780.1, MLLT10, COMMD3, COMMD3-BMI1, SPAG6, MSRB2, ENSG00000286924, OTUD1, AL512603.2, KIAA1217, ENSG00000228667, THNSL1, RNU6-946P, ABI1, RNU6-490P, MASTL, YME1L1, ACBD5, AL160291.1, RNU6-1067P,
ENSG00000271220, SVIL-AS1, LOC105376473, MAP3K8, ENSG00000289874, ZNF438, ZEB1, ZEB1-AS1, LOC124906892, ENSG00000289412, ARHGAP12, AL158834.1, EPC1-AS1, ENSG00000233825, CUL2, CSGALNACT2, CSGALNACT2-DT, HNRNPF, ENSG00000230555, MARCHF8, ZFAND4, NCOA4, MAPK8, TMEM273, ERCC6,
HMGB1P50, AC069547.2, SGMS1, PRKG1, LOC105378305, CCDC6, ADO, NRBF2, REEP3, RPL21P92, SIRT1, MYPN, SLC25A16, CCAR1, DDX50, VPS26A, SUPV3L1, FAM241B, LRRC20, EIF4EBP2, PALD1, SGPL1, ENSG00000289738, AC073176.2, ENSG00000289592,
DDIT4, MICU1, P4HA1, DNAJC9, DNAJC9-AS1, ENSG00000288559, PPP3CB, PPP3CB-AS1, USP54, AC022400.4, BMS1P4-AGAP5, GLUD1P3, BMS1P4, ENSG00000290737, SEC24C, LOC124902453, POFUT4, ENSG00000279689, ADK, AP3M1, COMTD1, ZNF503-AS1, RPS24, LINC00856, ZMIZ1-AS1,
PPIF, ZCCHC24, AL132656.3, LINC00857, PRXL2A, GRID1-AS2, RNU1-19P, ENSG00000271880, ENSG00000272734, AL136982.7, SHLD2, GLUD1, KLLN, MLDHR, RNLS, ENSG00000289952, LIPN, ACTA2, IFIT2, ANKRD1, PCGF5, TNKS2, TNKS2-DT, CPEB3, MARCHF5,
ENSG00000285846, PDLIM1, TCTN3, CCNJ, TM9SF3, RPS2P36, PIK3AP1, LCOR, FRAT1, FRAT2, ENSG00000225850, AL355490.2, RRP12, PGAM1, ANKRD2, MORN4, MARVELD1, HPS1, HPS1-AS1, ENSG00000289758, GOT1, GOT1-DT, ERLIN1, LZTS2, SFXN3,
PDZD7, KAZALD1, KAZALD1-DT, BTRC, POLL, DPCD, MIR3158-1, MIR3158-2, KCNIP2, GBF1, NFKB2, PSD, C10orf95, C10orf95-AS1, SLC68A1, SUFU, CNNM2, LOC107984265, NT5C2, PCGF6, AL121929.3, AL121929.2, CFAP43, ENSG00000228261, ITPRIP,
XPNPEP1, MXI1, AL360182.2, SMNDC1, DUSP5, GPAM, ENSG00000233547, TRUB1, PDZD8, RAB11FIP2, CASC2, CACUL1, NANOS1, LINC03036, EIF3A, ENSG00000289126, SFXN4, PRDX3, INPP5F, ENSG00000282413, MCMBP, ATE1, ENSG00000226864, PSTK, IKZF5,
ACADSB, OAT, EEF1AKMT2, ENSG00000258539, EDRF1-DT, AL158835.2, PTPRE, C10orf143, GLRX3, BNIP3, ENSG00000226900, TUBGCP2, ZNF511, ZNF511-PRAP1, BET1L, RIC8A, MIR6743, IFITM3, AC136475.5, PKP3, DEAF1, EPS8L2, SLC25A22, POLR2L, TSPAN4,
AP006623.1, CHID1, AC091196.1, TSSC4, KCNQ1OT1, SLC67A1, SLC67A1-AS, PHLDA2, NUP98, PGAP2, RHOG, RRM1, OR51D1, HBD, ENSG00000229988, ENSG00000290652, HBG2, HBE1, TRIM6, TRIM6-TRIM34, TRIM5, OR52U1P, FHIP1B, CNGA4, CAVIN3,
ARFIP2, TIMM10B, ENSG00000283977, RRP8, ILK, AC091564.2, TPP1, ZNF215, AC087280.2, PPFIBP2, SYT9-AS1, NLRP10, DENND5A, ZNF143, ZNF143-AS1, ENSG00000289518, SWAP70, AC011092.3, SBF2, ENSG00000254554, RNF141, IRAG1-AS1, LYVE1, EIF4G2, LOC101928053,
USP47, MICAL2, TEAD1, ENSG00000255401, COPB1, PDE3B, RPL36AP37, PIK3C2A, USH1C, SERGEF, SAAL1, ENSG00000255254, TSG101, ENSG00000289499, LIN7C, BDNF-AS, KIF18A, METTL15, ARL14EP, ARL14EP-DT, DNAJC24, PAX6, WT1, EIF3M, DEPDC7,
HIPK3, LMO2, PDHX, APIP, ENSG00000289526, LDLRAD3, COMMD9, IFTAP, CD82, PEX16, LOC101928894, MDK, ZNF408, ARHGAP1, CSTPP1, ARFGAP2, SPI1, SLC39A13, ENSG00000255113, OR4C45, OR5M11, PRG3, AP002893.1, OR1S1, FAM111A,
FAM111A-DT, LOC100422399, DTX4, OR5BR1P, STX3, OOSP4A, CCDC86, AP000777.2, PRPF19, ENSG00000257052, TMEM216, CPSF7, SDHAF2, ENSG00000256591, TMEM258, FEN1, MIR611, FADS1, MIR1908, FADS2, FADS3, RAB3IL1, RPS2P37, EEF1DP8, MTA2,
HNRNPUL2, HNRNPUL2-BSCL2, TMEM179B, AP001160.3, TMEM223, MIR6514, NXF1, STX5, STX5-DT, TEX54, SNHG1, SNORD25, SNORD26, PLAAT3, AP000753.1, RTN3, ZFTA, RCOR2, NAA40, CATSPERZ, ESRRA, PRDX5, TRMT112, SLC22A11, RASGRP2,
SF1, ENSG00000269038, CDC42BPG, MIR194-2HG, ATG2A, BATF2, CDCA5, ZFPL1, VPS51, ZNHIT2, AP003068.3, ENSG00000278952, MRPL49, FAU, CAPN1, CAPN1-AS1, ENSG00000290057, ENSG00000277599, ENSG00000279243, AP000769.6, AP000769.2, MAP3K11, PCNX3, MIR4690, RELA,
RELA-DT, KAT5, OVOL1-AS1, CFL1, DRAP1, C11orf68, B4GAT1, B4GAT1-DT, AP001107.5, LOC124900311, ENSG00000256349, BBS1, CCS, CCDC87, TOP6BL, RCE1, LRFN4, PC, C11orf86, RAD9A, RPS6KB2, TMEM134, AIP, NDUFV1, NDUFV1-DT,
CHKA, ENSG00000255236, KMT5B, PPP6R3, IGHMBP2, MRPL21, ENSG00000287725, ENSG00000255606, AP000439.3, DHCR7, DHCR7-DT, NADSYN1, LAMTOR1, CLPB, ENSG00000256007, STARD10, FCHSD2, P2RY2, LOC124902709, RELT, FAM168A, AP002770.1, PAAF1, COA4, UCP2,
AP003717.4, C2CD3, PPME1, ENSG00000280269, LIPT2, LIPT2-AS1, SPCS2, XRRA1, OR2AT2P, ENSG00000255136, ARRB1, KLHL35, GDPD5, UVRAG, EMSY, EMSY-DT, LINC02757, LRRC32-AS1, AP001189.3, TSKU, TSKU-AS1, AP003119.3, PAK1, AAMDC, NDUFC2,
NDUFC2-KCTD14, ALG8, KCTD21-AS1, NARS2, PRCP, PCF11, CCDC90B, ENSG00000255234, DLG2, TMEM126B, CCDC83, ENSG00000279742, TMEM135, CTSC, SLC36A4, SNORA18, SNORD5, MIR1304, TAF1D, PIWIL4, AP000943.1, ENSG00000255666, ENDOD1, SESN3, FAM76B,
CEP57, RNA5SP345, AP000779.1, MAML2, PGR, CEP126, LOC124902739, MMP13, DCUN1D5, DYNC2H1, CASP4, CARD18, ALKBH8, CUL5, AP003307.1, NPAT, ATM, ENSG00000287245, CFAP68, FDXACB1, ENSG00000258529, PTS, RNU6-44P, USP28, REXO2,
ENSG00000254678, CD3D, ARCN1, PHLDB1, DDX6, SLC37A4, HYOU1, H2AX, DPAGT1, ENSG00000289124, USP2, ENSG00000263873, ARHGEF12, GRIK4, TBCEL, MIR100HG, UBASH3B, AP002762.3, LOC124900305, VWA5A, ENSG00000290695, CCDC15, CCDC15-DT, SLC37A2, STT3A,
ENSG00000149557, CHEK1, ENSG00000288907, CDON, FOXRED1, SRPRA, NFRKB, ENSG00000255358, VPS26B, NCAPD3, ACAD8, THYN1, ENSG00000256540, KDM5A, AC006205.1, NINJ2-AS1, MIR3649, ADIPOR2, ENSG00000287698, CACNA2D4, DCP1B, AC005342.1, ENSG00000256902, ITFG2, ITFG2-AS1,
ENSG00000258325, FOXM1, RHNO1, TULP3, CCND2, ENSG00000285901, TIGAR, ENSG00000272921, LINC02443, NOP2, LPAR5, ING4, AC125494.1, COPS7A, ENSG00000288814, CDCA3, USP5, ENSG00000111671, RPL13P5, ENO2, C12orf57, RNU7-1, U47924.2, PTPN6, U47924.1,
PEX5, AC018653.1, NECAP1, ENSG00000279865, AC091814.1, KLRF2, LINC02470, MAGOHB, TAS2R18P, SMIM10L1, AC134349.1, ENSG00000255790, RNU7-60P, ETV6, BORCS5, LOH12CR2, AC008115.1, APOLD1, HEBP1, HTR7P1, AC023790.2, MGST1, IAPP, PYROXD1, SPX,
LDHB, ENSG00000285854, C2CD5, ENSG00000250166, ETNK1, ETNK1-DT, DNAI7, ETFRF1, AC087239.1, ENSG00000289928, FAM133GP, TM7SF3, MED21, FAR2-AS1, AC009318.2, ERGIC2, LINC00941, ETFBKMT, ENSG00000276058, AMN1, AMN1-AS1, BICD1, BICD1-AS1, LINC02963, CPNE8,
ENSG00000257718, AC006197.2, GXYLT1, TWF1, ENSG00000273015, ARID2, ENSG00000289229, SCAF11, ENSG00000289046, SLC38A1, AC008083.2, AC004466.1, AC121338.1, VDR, PFKM, KANSL2, CCNT1, RNU6-940P, PRKAG1, DHH-AS1, TUBA1A, FMNL3, TMBIM6, AQP6, RACGAP1,
SMARCD1, COX14, AC074032.1, DIP2B, ATF1, TFCP2, POU6F1, DAZAP2, AC068987.2, TMDD1, ATG101, ENSG00000258120, IGFBP6, RARG, SLC61A1, MYG1-AS1, AAAS, PCBP2, MAP3K12, TARBP2, AC023509.3, ATP5MC2, CALCOCO1, RN7SKP289, HOXC10,
ENSG00000251151, ENSG00000273049, MIR3198-2, CBX5, HNRNPA1, ENSG00000289154, RNU6-950P, MUCL1, PYM1, RPS26, AC034102.3, ERBB3, MYL6, MYL6B-AS1, SMARCC2, AC073896.4, TIMELESS, SPRYD4, ATP5F1B, SNORD59A, ENSG00000273536, TAC3, INHBE, MBD6, DDIT3,
PIP4K2C, DTX3, AGAP2, TSPAN31, METTL1, EEF1AKMT3, ENSG00000257921, TSFM, LRIG3, LRIG3-DT, SLC16A7, USP15, MIR6125, MON2, MIRLET7I, LINC01465, MIRLET7IHG, AC048341.2, ENSG00000255583, KICS2, ENSG00000243024, XPOT, AC078962.2, RASSF3-AS1, RASSF3,
TBC1D30, GNS, ENSG00000288591, ENSG00000255866, LLPH, LLPH-DT, IRAK3, ENSG00000225422, HELB, CAND1, NUP107, LOC100507250, CPM, ENSG00000257818, YEATS4, CCT2, MIR3913-1, MIR3913-2, CNOT2, PRANCR, KCNMB4, LOC100128674, LINC02882, ENSG00000257364, AC025257.1,
GLIPR1L1, AC121761.2, GLIPR1, OSBPL8, ENSG00000257526, AC138331.1, AC027288.1, RNA5SP363, DUSP6, ATP2B1, ATP2B1-AS1, LINC02404, LINC01619, AC025164.2, BTG1, ENSG00000245904, MTCH2P2, ENSG00000257345, LOC105369908, AC138123.1, MRPL42, CRADD, LOC105369911, CEP83, CEP83-DT,
TMCC3, NDUFA12, NR2C1, VEZT, FGD6, USP44, AMDHD1, CCDC38, AC007513.1, SLC25A3, BLTP3B, BLTP3B-DT, C12orf42, LINC02401, NT5DC3, ENSG00000257327, UQCC6, TDG, ENSG00000288744, HCFC2, GLT8D2, NFYB, TXNRD1-AS1, ENSG00000289557, ALDH1L2,
ENSG00000277715, TCP11L2, AC007695.1, PWP1, PRDM4, ENSG00000257129, ALKBH2, MVK, MMAB, TCHP, GIT2, IFT81, ATP2A2, ANAPC7, ARPC3, VPS29, RAD9B, ENSG00000278993, TCTN1, ENSG00000257539, ATXN2, ATXN2-AS, MAPKAPK5, MAPKAPK5-AS1, ENSG00000292259,
PTPN11, RASAL1, MIR6762, SLC8B1, PLBD2, SDS, LINC01234, RBM19, AC079384.2, SPRING1, ENSG00000290033, FBXW8, WSB2, PEBP1, RN7SKP197, PRKAB1, PRKAB1-AS1, CIT, RPLP0, PXN-AS1, PXN, RNU4-2, RNU6-1088P, TRIAP1, GATC,
DYNLL1, NRAV, COQ5, MLEC, SPPL3, ENSG00000286493, C12orf43, P2RX4, ANAPC5, ENSG00000256742, ORAI1, ENSG00000286586, LINC02985, IL31, VPS33A, ENSG00000256861, ZCCHC8, AC127002.2, RSRC2, KNTC1, CCDC62, ENSG00000280138, VPS37B, SBNO1, SBNO1-AS1,
MIR8072, KMT5A, DDX55, ATP6V0A2, ENSG00000250091, AC068790.3, CCDC92, ZNF664, ENSG00000274874, ENSG00000279334, AC073593.2, SLC15A4, AC135388.1, STX2, ENSG00000230294, AC073578.2, PUS1, ENSG00000255992, AC137590.2, EP400P1, NOC4L, DDX51, PGAM5, RNU6-327P, CHFR,
ENSG00000236617, ENSG00000255703, ZNF84, ZNF84-DT, ZNF891, ZNF10, ENSG00000256825, ENSG00000230931, MPHOSPH8, PSPC1, ZMYM5, AL355001.2, ZMYM2, IL17D, AL161772.1, ENSG00000279135, LATS2, SAP18, LOC124900339, ZDHHC20, MICU2, FGF9, ENSG00000289860, SACS, SPATA13,
CPAP, CDK8, ENSG00000230256, RPL21, ENSG00000234772, ENSG00000275294, GTF3A, MTIF3, ENSG00000289827, AL136439.1, UBL3, KATNAL1, ENSG00000289302, USPL1, HMGB1, ALOX5AP, B3GLCT, BRCA2, ZAR1L, CCDC169, CCDC169-SOHLH2, ALG5, UFM1, LINC00571, MRPS31,
SUGT1P3, RGCC, VWA8, VWA8-AS1, DNAJC15, ENSG00000230731, ENSG00000277831, TSC22D1, RN7SKP3, COG3, COX4I1P2, ZC3H13, CPB2-AS1, HTR2A-AS1, SUCLA2, NUDT15, RCBTB2, AL157813.1, ENSG00000289900, MLNR, CDADC1, ENSG00000288743, CAB39L, SETDB2, KPNA3,
AL136301.1, TRIM13, MIR3613, AL137060.3, RNA5SP28, FAM124A, INTS6, WDFY2, DHRS12, ENSG00000231856, ATP7B, ALG11, CKAP2, CKAP2-DT, SUGT1, SUGT1-DT, PRR20FP, AL445288.1, LINC00383, ENSG00000276841, BORA, MZT1, DIS3, PIBF1, MYCBP2,
LOC127898562, LOC124903185, LINC01069, OBI1, CCT5P2, SPRY2, ENSG00000278580, ABCC4, DNAJC3, DNAJC3-DT, RAP2A, AL442067.3, AL359502.2, GPR183, TM9SF2, ENSG00000280734, ENSG00000234168, CFL1P8, ERCC5, TNFSF13B, LOC101927712, RAB20, NAXD, NAXD-AS1, CARS2,
ING1, F10-AS2, ADPRHL1, UPF3A, OR4K5, OSGEP, APEX1, PNP, RNASE7, ENSG00000258722, SUPT16H, LOC107984643, CHD8, METTL3, TRAV8-1, ENSG00000256221, TRD-AS1, TRAJ10, RBM23, ENSG00000237054, HAUS4, MIR4707, AJUBA, ENSG00000258457, ENSG00000259132,
RNU6-1046P, ENSG00000270433, LOC105370409, CARMIL3, DCAF11, NRL, IRF9, ENSG00000289757, CHMP4A, ENSG00000254692, MDP1, ENSG00000260669, CIDEB, LTB4R, LTB4R2, AL161663.2, SYF2P1, DTD2, ENSG00000203546, AL163973.3, NUBPL, ENSG00000257155, ENSG00000258474, AL161665.2, SPTSSA
